Organism: Homo sapiens
Source: DSigDB
Evidence: approved drug, ChEMBL activity

Targets (2):
- CYP2D6 (cytochrome P450 family 2 subfamily D member 6 (gene/pseudogene)): AC50 15848.9 nM; Potency 15848.9 nM
- NFE2L2 (NFE2 like bZIP transcription factor 2): Potency 20596.2 nM

Compound: Iobenguane
